Disease: early-onset progressive encephalopathy with brain atrophy and spasticity
Species: Rattus norvegicus
Database: Rat Genome Database disease ontology annotations
Description: An autosomal recessive intellectual developmental disorder characterized by microcephaly, global developmental delay, hearing loss, truncal hypotonia, appendicular spasticity, and dystonia and/or myoclonus that has material basis in homozygous or compound heterozygous mutation in the TRAPPC12 gene on chromosome 2p25.
Identifier: DOID:0070745
Synonyms: EARLY-ONSET PROGRESSIVE ENCEPHALOPATHY-HEARING LOSS-PONS HYPOPLASIA-BRAIN ATROPHY SYNDROME; PEBAS; PROGRESSIVE CHILDHOOD ENCEPHALOPATHY; TRAPPC12-related condition
Parent terms: is a autosomal recessive intellectual developmental disorder
Evidence codes: ISO sequence orthology

Genes annotated directly (1):
- Trappc12 (trafficking protein particle complex subunit 12): ISO from OMIM; ISO from ClinVar PMID:25741868
